Organism: Homo sapiens
Source: DoRothEA, low-confidence levels D and E
Confidence scale: A (highest, curated) to E (lowest, predicted from motifs or co-expression)

Confidence E, positive mode of regulation (545):
NRP1 MITD1 ZNF548 LMNB2 GPBAR1 KANSL3 OXCT1 ZNF611 ZNF263 ZNF17 GJC2 KRTAP16-1 MROH1 P2RY14 TEP1 TIPE2 PLA2G3 ZNF182 RBM22 ARC ZFYVE19 ZNF230 DAZ2 F7 ZNF606
CARD8 SLC11A2 PIM3 ZNF181 ZSCAN32 TPRG1 ZNF782 PAQR9 MAST3 HDAC8 ZNF543 PABIR3 ZKSCAN7 CRIP2 PNKD IPCEF1 ZNF559 SLC30A3 ZNF135 C2orf72 NBPF10 ZNF829 EPCIP TMEM70 ZNF41
RASGRF1 CPSF7 ZNF285 GABPB2 BEGAIN ZNF527 STT3A ZFP28 WNT8A ZNF577 MDK LIPT1 ZNF776 DEFB123 CAPN13 IRF4 VMA21 ZC4H2 MID1 TFG RANGAP1 OTOA IP6K3 USP26 ARL6
ZNF783 RAPGEF3 RPAP2 CTXN1 DDX3Y ZNF529 TBC1D3H GLRA2 LEFTY2 DAZ4 TRIM52 TAS2R4 PCID2 ZBTB49 CCDC106 SERPINA9 ZNF793 SCNN1A TKTL2 ADPRH DGKD TBC1D3F ARHGAP39 GRID2IP CORO7-PAM16
ZNF547 LITAF INSRR ACP7 IFNGR2 ADNP ZXDA ZNF773 SERPINA1 KCTD7 ADAMTS1 AGAP3 MAP2K4 DCP2 CLDN11 OR8K1 PWWP3B SLC36A3 LY86 STAT6 PER1 ZBED5 TAS2R3 GALNT9 SLF2
TBX10 ZNF382 ZNF256 SLCO5A1 FAM217B SMOC1 TCF7 TEX55 SMLR1 SYT8 FSIP2 NR1H3 TSPAN18 PTPA TSPAN32 TEKT3 ZNF551 MYT1L LGI4 KIF21A TRMT10B ARMC6 SLC25A19 UGT3A2 CILP
WAPL SLC35B3 PORCN ZSCAN30 SPAG4 HP SNX10 NID1 TMEM215 GLRX2 CX3CL1 PDE4A IRF5 ARHGAP27 CIDEA TRIM44 CDC37L1 METTL23 RNASE3 KCNJ16 SHISA6 SYCP2L CPAMD8 ZNF649 ARHGEF4
PATZ1 TAS1R1 CALHM1 ADAM15 PANX3 CAPRIN2 ZNF566 OR1F1 DNAJA3 DNAAF11 CTAGE6 ALDH1L2 AKAP6 ZNF213 NOTCH2 RFX4 KCTD4 PRPF3 SEPTIN9 ZNF470 LAMB3 CPNE2 LY96 SHROOM4 KANK1
SDHAF3 C6orf136 ADCK2 MIOS NOS3 SARM1 MUC5B ZSCAN9 FUCA2 FRMPD2 NOL9 CCDC174 KBTBD12 ZNF154 ZNF641 ZNF140 KLHDC4 GOPC ZNF544 ZNG1F ARHGEF39 FRYL NRBP1 GATA3 CLIC2
SPIB DAB2IP ZNF211 CTAGE9 TRIM14 SMAD2 DGKA ZNF222 ZFP37 UGP2 TMEM40 ADAM11 TAOK1 GPR153 AK9 UBR2 NDUFS1 AHSG CPSF1 EIF5B CDH26 DFFB SNX15 ZNF790 CD109
EWSR1 BTK ZNF234 ZNF461 MNX1 LAMC2 ITPRIP TTC39A ERAS MYL6 GRAMD4 GRIA4 TMEFF1 ST3GAL4 ZNF112 ZNF501 EPHA10 MAPDA NBPF14 DHRS9 COL20A1 ZNF268 GNRH2 TRPM2 DAZ1
SPATA13 JAML ZNF223 ZNF546 EEF1D OPALIN ZNF582 ZNF766 WDFY4 SLC35A2 REEP5 GRB7 LTBR ZSCAN12 ZNF568 ZNF772 S100A4 OPN4 ZNF528 SIGIRR R3HDM1 MYO7A OPN5 COG2 DAZ3
POGLUT1 LORICRIN ZNF329 PTGDR2 NRDE2 ZNF347 ZSCAN26 ZNF134 SPECC1L DPY19L4 PRR14L ENOX1 PGPEP1 UNC45A LRCH3 PACSIN2 ZNF418 ARL17B ERVFRD-1 FCSK ZNF274 TTC31 MGAT4A ZNF671 POLQ
ZNF623 ZNF175 CHST3 VIL1 MPV17 SMARCA4 ABHD3 ZNF337 CTSG DOCK9 ZNF530 ZNF471 TNIP1 GPR162 MGA YTHDF3 SLC26A5 CTAGE8 TMEM86B NOTCH2NLA FER1L5 SFXN5 DISP3 ZNF75A TRIM4
C6orf89 WDR74 ZNF620 ZFP82 NDUFA10 CRYBG1 ZNF502 GPRC5A TMC3 DNHD1 EDRF1 PDAP1 ZNF300 NFASC ZNF235 MAGEE1 CAMKK2 NEU3 PALM3 LTBP1 SC5D GALNT12 MCM4 MYO3B PRRC2B
ETV4 NTRK1 ZNF79 CDC42EP2 ZNF304 LRG1 ZNF37A TAF7 CLCN4 MAGEC3 CAPN1 TTLL10 SRSF2 ZNF225 ZKSCAN8 RUBCNL CDK13 SCNM1 MTERF4 FABP6 SLC25A52 NANP KRT8 POMGNT1 NBPF11
ZNF14 GUCA2B CXCL5 RBM23 ZNF585A PLIN5 PIK3C2B NRXN1 NMT1 SEC14L1 MYO5A RMND5A NINJ1 MED12 RNF224 SLC5A10 ZNF875 LRRFIP2 POPDC3 FHOD3 ZIK1 ZNF550 CHMP2A ZNF419 AGTRAP
ZCCHC17 ITGAX ADAMTS7 ATF6B APC MLF1 GALR3 ZNF264 KRT6A SNAPC3 ZNF397 KCNG2 TBC1D9B ARHGAP17 HMGCS2 GRIA2 OR11H4 EIF3B MYB VEPH1 CAMSAP1 ZNG1E MAP1LC3C ZNF45 KIF5C
SEMA3B SLC27A6 ZNF226 NAA60 HBG1 DEF8 SPN FEM1B RINT1 RDH13 NEMP1 DCDC1 GJD2 KEL OBSCN ZNF534 HTR3A SNRNP40 PHACTR2 WARS2 ZNF84 TLCD3B INAVA PPP5C CDK1
SMTN SPRR2B CFAP276 MAP3K6 NDUFS8 SYTL2 POLR2F EIF4ENIF1 ICAM2 SLC47A2 KMT5B SURF4 ZNF594 PSAPL1 FMNL1 NSD2 TBC1D3L TPCN1 ZNF202 LINGO4 TMEM132A TLR2 SPECC1 MX2 POU2AF3
ZNF43 SEC31B EPM2AIP1 KRTAP5-6 CLBA1 ZMYM6 HHATL EML2 CTAGE15 ZNF662 AGO3 MBD2 RCL1 OTUD4 USP6 ZNF354C TRMT13 DLEC1 RAN ZNF440 BRD1 SIPA1 ZNF677 HIP1R FAM76A
SRRM2 PEX2 ZNF229 CDIN1 PLAAT4 KCNAB3 ZNF320 TBXA2R PRPF38A ZNF585B ZNF417 SUPT20H BCL9L ELF1 MFSD2B LRRC8B GRB10 PPP1CB ZNF701 YIPF5

Transcription factor: ZNF549 (zinc finger protein 549)
